Organism: Homo sapiens
Source: Enrichr library Tabula Sapiens
Set type: marker genes of a cell type
Resource: https://tabula-sapiens-portal.ds.czbiohub.org/

Genes (100):
RPL30, RPL36, MT-CO1, PTMA, RPS11, RPL41, HSP90AA1, RPS15, RPS18, RPL6, RPL3, RPS23, RPS16, SRGN, MT-ND4, RPL12, SERP1, SSR3, CD63, TSC22D3, RPS14, RPS9, RPL13A, RPL11, RPL29,
SERF2, RPL9, RPLP0, EIF1, SELENOK, SEC11C, RPL32, HERPUD1, RPL14, DERL3, TMEM59, RPL19, RPL37, MT-CYB, GNAS, SSR4, RPL5, RPS19, RPS8, GAPDH, RPL7A, RPS24, RPL15, ERN1, RPS4X,
HSPA5, RPL21, RPS13, HLA-C, RPLP1, MT-CO2, VIM, RPL18A, RPS3A, RPL26, RPS3, RPL28, RPL35, TPT1, HSP90B1, IGLL5, B2M, RPL34, JCHAIN, RPL36AL, RPS27A, RPS15A, FAU, SLC3A2, RPL39,
CYBA, H1-2, P4HA1, EEF1B2, RPS27, OAZ1, RPS2, RPS7, DDIT4, H3-3B, EEF1A1, RPLP2, RPL35A, RPS6, TMBIM6, RPS28, FTL, NACA, RPS5, MZB1, MT-CO3, MAP1LC3B, RPL8, RPL18, MT-ATP6

Set: Mammary-plasma Cell
